Organism: Homo sapiens
Source: Gene Ontology annotations
Aspect: biological process
Evidence codes: IBA biological aspect of ancestor; IEA electronic annotation

Genes annotated directly (3):
- ADORA2A (adenosine A2a receptor): involved in, IEA; IBA
- ADORA3 (adenosine A3 receptor): involved in, IEA; IBA
- GNAI2 (G protein subunit alpha i2): involved in, IBA; IEA

Genes annotated directly: involved in, IEA (4):
P2RY1, ADORA1, ADORA2B, P2RY12

GO term: G protein-coupled adenosine receptor signaling pathway
The series of molecular signals generated as a consequence of a receptor binding to extracellular adenosine and transmitting the signal to a heterotrimeric G-protein complex to initiate a change in cell activity.
Identifier: GO:0001973
Synonyms: adenosine receptor signaling pathway, G-protein coupled; adenosine receptor signalling pathway; P1 receptor signaling pathway
Parent terms: is a G protein-coupled purinergic receptor signaling pathway
